# forelimb digit skin

Organism: Mus musculus
Source: Alliance of Genome Resources curated wild-type expression
Aspect: anatomical structure

Genes expressed here (3):
- Zfp704 (zinc finger protein 704): (TS22, knock-in reporter) PMID:17693064
- Gas1 (growth arrest specific 1): (TS22, knock-in reporter) PMID:36265686
- Wnt10b (WNT family member 10B): (TS22, RNA in situ) PMID:9362463

Further genes annotated to more specific terms (1):
- Daam2 (dishevelled associated activator of morphogenesis 2)

Identifier: EMAPA:32648
Parent terms: is a hand skin; is a digit skin; part of forelimb digit
Child terms with annotated genes: forelimb digit 1 skin (1); forelimb digit 2 skin (1); forelimb digit 3 skin (1); forelimb digit 4 skin (1); forelimb digit 5 skin (1); forelimb digit epidermis (1)
